Organism: Bos taurus
Source: Gene Ontology annotations
Aspect: molecular function
Evidence codes: IEA electronic annotation

Genes annotated directly (1):
- KIF18A (kinesin family member 18A): enables, IEA

GO term: tubulin-dependent ATPase activity
Catalysis of the reaction: ATP + H2O = ADP + phosphate. This reaction requires the presence of a tubulin dimer to accelerate release of ADP and phosphate.
Identifier: GO:0070463
Synonyms: tubulin-activated ATPase activity
Parent terms: is a ATP-dependent activity
